GO term: guanine catabolic process
Species: Candida tropicalis MYA-3404
Database: Gene Ontology annotations
Description: The chemical reactions and pathways resulting in the breakdown of guanine, 2-amino-6-hydroxypurine, a purine that is one of the five main bases found in nucleic acids and a component of a number of phosphorylated guanosine derivatives whose metabolic or regulatory functions are important.
Identifier: GO:0006147
Synonyms: guanine breakdown; guanine catabolism; guanine degradation
Parent terms: is a purine nucleobase catabolic process; is a guanine metabolic process
Aspect: biological process
Evidence codes: IEA electronic annotation

Genes annotated directly (1):
- CTRG_04898 (guanine deaminase): acts upstream of or within, IEA
